Organism: Homo sapiens
Source: Harmonizome dataset GeneRIF Biological Term Annotations
Set type: biological term
Association: gene-biological term associations from literature-supported statements describing functions of genes
Measurement: association by literature curation

Genes (66):
- AQP1 (aquaporin 1 (Colton blood group))
- ASIC1 (acid sensing ion channel subunit 1)
- ASIC3 (acid sensing ion channel subunit 3)
- ATP6V0A4 (ATPase H+ transporting V0 subunit a4)
- ATP6V1B1 (ATPase H+ transporting V1 subunit B1)
- BNIP3 (BCL2 interacting protein 3)
- CA1 (carbonic anhydrase 1)
- CA12 (carbonic anhydrase 12)
- CA2 (carbonic anhydrase 2)
- CA9 (carbonic anhydrase 9)
- CALB1 (calbindin 1)
- CASP1 (caspase 1)
- CCN1 (cellular communication network factor 1)
- CREB1 (cAMP responsive element binding protein 1)
- CRP (C-reactive protein)
- FASN (fatty acid synthase)
- FBP1 (fructose-bisphosphatase 1)
- FFAR2 (free fatty acid receptor 2)
- FH (fumarate hydratase)
- GPR65 (G protein-coupled receptor 65)
- GSTZ1 (glutathione S-transferase zeta 1)
- HIF1A (hypoxia inducible factor 1 subunit alpha)
- HRAS (HRas proto-oncogene, GTPase)
- IGF1 (insulin like growth factor 1)
- IGF2BP1 (insulin like growth factor 2 mRNA binding protein 1)
- IGFBP3 (insulin like growth factor binding protein 3)
- IGK (immunoglobulin kappa locus)
- IL10 (interleukin 10)
- IL1B (interleukin 1 beta)
- ISCU (iron-sulfur cluster assembly enzyme)
- JAG1 (jagged canonical Notch ligand 1)
- KCNH2 (potassium voltage-gated channel subfamily H member 2)
- KCNK2 (potassium two pore domain channel subfamily K member 2)
- LGMN (legumain)
- LIAS (lipoic acid synthetase)
- MAPT (microtubule associated protein tau)
- MLXIP (MLX interacting protein)
- MPC1 (mitochondrial pyruvate carrier 1)
- MT-ND3 (mitochondrially encoded NADH dehydrogenase 3)
- MT-ND5 (mitochondrially encoded NADH dehydrogenase 5)
- MT-TL1 (mitochondrially encoded tRNA leucine 1 (UUA/G))
- MT-TS1 (mitochondrially encoded tRNA serine 1 (UCN))
- MTO1 (mitochondrial tRNA translation optimization 1)
- PDP1 (pyruvate dehydrogenase phosphatase catalytic subunit 1)
- POLG (DNA polymerase gamma, catalytic subunit)
- PRL (prolactin)
- PTBP1 (polypyrimidine tract binding protein 1)
- SIRT1 (sirtuin 1)
- SLC12A7 (solute carrier family 12 member 7)
- SLC25A3 (solute carrier family 25 member 3)
- SLC2A2 (solute carrier family 2 member 2)
- SLC47A1 (solute carrier family 47 member 1)
- SLC4A1 (solute carrier family 4 member 1 (Diego blood group))
- SLC4A4 (solute carrier family 4 member 4)
- SLC8A1 (solute carrier family 8 member A1)
- SLC9A1 (solute carrier family 9 member A1)
- ST14 (ST14 transmembrane serine protease matriptase)
- STAT5A (signal transducer and activator of transcription 5A)
- STAT5B (signal transducer and activator of transcription 5B)
- SUCLG1 (succinate-CoA ligase GDP/ADP-forming subunit alpha)
- TMEM70 (transmembrane protein 70)
- TNF (tumor necrosis factor)
- TRA2A (transformer 2 alpha homolog)
- TRPA1 (transient receptor potential cation channel subfamily A member 1)
- TSFM (Ts translation elongation factor, mitochondrial)
- TXNIP (thioredoxin interacting protein)

Gene set: acidosis
Abnormal acid accumulation or depletion of base. (Human Phenotype Ontology, HP_0001941)
